Organism: Xenopus laevis
Source: Alliance of Genome Resources disease annotations
Evidence codes: IEA electronic annotation

Associated genes (2):
- jagn1.L (jagunal homolog 1 L homeolog): implicated via orthology, IEA based on JAGN1 (Hsa)
- jagn1.S (jagunal homolog 1 S homeolog): implicated via orthology, IEA based on JAGN1 (Hsa)

Disease: severe congenital neutropenia 6
A severe congenital neutropenia that has material basis in homozygous or compound heterozygous mutation in the JAGN1 gene on chromosome 3p25.3.
Identifier: DOID:0112134
Synonyms: autosomal recessive severe congenital neutropenia due to JAGN1 deficiency; SCN6; severe congenital neutropenia 6, autosomal recessive
Parent terms: is a severe congenital neutropenia; is a autosomal recessive disease
